ZBED1
Homo sapiens, miEAA, miRTarBase mature

microRNAs (51):
- hsa-miR-6733-5p
- hsa-miR-302c-3p
- hsa-miR-93-5p
- hsa-miR-106b-5p
- hsa-miR-24-3p
- hsa-miR-520b-3p
- hsa-miR-6739-5p
- hsa-miR-216b-5p
- hsa-miR-500b-3p
- hsa-miR-3153
- hsa-miR-186-3p
- hsa-miR-371a-5p
- hsa-miR-375-3p
- hsa-miR-20b-5p
- hsa-miR-6892-3p
- hsa-miR-20a-5p
- hsa-miR-302b-3p
- hsa-miR-296-3p
- hsa-miR-520h
- hsa-miR-371b-5p
- hsa-miR-150-5p
- hsa-miR-520d-3p
- hsa-miR-512-3p
- hsa-miR-520c-3p
- hsa-miR-7107-5p
- hsa-miR-519d-3p
- hsa-miR-302e
- hsa-miR-373-3p
- hsa-miR-520a-3p
- hsa-miR-616-5p
- hsa-miR-6778-3p
- hsa-miR-372-3p
- hsa-miR-4448
- hsa-miR-302a-3p
- hsa-miR-1234-3p
- hsa-miR-373-5p
- hsa-miR-1304-3p
- hsa-miR-4762-5p
- hsa-miR-514b-5p
- hsa-miR-372-5p
- hsa-miR-302d-3p
- hsa-miR-520e-3p
- hsa-miR-513c-5p
- hsa-miR-520g-3p
- hsa-miR-1224-3p
- hsa-miR-3124-3p
- hsa-miR-17-5p
- hsa-miR-526b-3p
- hsa-miR-26b-5p
- hsa-miR-324-5p
- hsa-miR-106a-5p
